Organism: Homo sapiens
Source: Harmonizome dataset GO Biological Process Annotations 2025
Set type: biological process
Association: gene-biological process associations from curated gene annotations
Measurement: association by literature curation

Genes (18):
- LOX (lysyl oxidase)
- PDGFA (platelet derived growth factor subunit A)
- NR4A3 (nuclear receptor subfamily 4 group A member 3)
- ABL1 (ABL proto-oncogene 1, non-receptor tyrosine kinase)
- PDGFD (platelet derived growth factor D)
- PDGFC (platelet derived growth factor C)
- NRP1 (neuropilin 1)
- RGS14 (regulator of G protein signaling 14)
- BCAR1 (BCAR1 scaffold protein, Cas family member)
- PTPN1 (protein tyrosine phosphatase non-receptor type 1)
- PDGFB (platelet derived growth factor subunit B)
- PLAT (plasminogen activator, tissue type)
- FER (FER tyrosine kinase)
- PIK3C2A (phosphatidylinositol-4-phosphate 3-kinase catalytic subunit type 2 alpha)
- CLASP2 (cytoplasmic linker associated protein 2)
- PDGFRB (platelet derived growth factor receptor beta)
- PDGFRA (platelet derived growth factor receptor alpha)
- PTPRJ (protein tyrosine phosphatase receptor type J)

Gene set: platelet-derived growth factor receptor signaling pathway
The series of molecular signals generated as a consequence of a platelet-derived growth factor receptor binding to one of its physiological ligands. (Gene Ontology, GO_0048008)
Link: http://amigo.geneontology.org/amigo/term/GO:0048008
